Organism: Drosophila melanogaster
Source: Gene Ontology annotations
Aspect: molecular function
Evidence codes: IDA direct assay

Genes annotated directly (2):
- ttm50 (tiny tim 50): enables, IDA (has input CalpA) PMID:32848200
- eIF3m (eukaryotic translation initiation factor 3 subunit m): enables, IDA PMID:23913920

GO term: cysteine-type endopeptidase activator activity
Binds to and increases the activity of a cysteine-type endopeptidase.
Identifier: GO:0140608
Parent terms: is a endopeptidase activator activity
